microRNA set: negative regulation of gene expression (GO:0010629)
Species: Rattus norvegicus
Database: miEAA, GO Annotations indirect mature

microRNAs (45):
- rno-let-7a-5p
- rno-miR-1-3p
- rno-miR-101a-3p
- rno-miR-106b-5p
- rno-miR-107-3p
- rno-miR-124-3p
- rno-miR-132-3p
- rno-miR-133a-3p
- rno-miR-133a-5p
- rno-miR-133b-3p
- rno-miR-133b-5p
- rno-miR-135a-5p
- rno-miR-138-5p
- rno-miR-140-5p
- rno-miR-146a-5p
- rno-miR-146b-5p
- rno-miR-150-5p
- rno-miR-17-5p
- rno-miR-181a-5p
- rno-miR-18a-5p
- rno-miR-195-5p
- rno-miR-19b-3p
- rno-miR-200a-3p
- rno-miR-203a-3p
- rno-miR-206-3p
- rno-miR-208a-3p
- rno-miR-214-3p
- rno-miR-26b-5p
- rno-miR-27a-5p
- rno-miR-29a-3p
- rno-miR-29b-3p
- rno-miR-30a-5p
- rno-miR-30b-5p
- rno-miR-30c-1-3p
- rno-miR-30c-5p
- rno-miR-320-3p
- rno-miR-34a-3p
- rno-miR-34a-5p
- rno-miR-384-5p
- rno-miR-433-3p
- rno-miR-450a-5p
- rno-miR-499-5p
- rno-miR-93-5p
- rno-miR-98-5p
- rno-miR-9a-5p
